Gene list: PMC7870953-41540 2021 169 MOESM9 ESM.xlsx-ZNF423 Targets-Target Gene ZNF423
Species: Homo sapiens
Database: Enrichr library Rummagene transcription factors
Study: PMC7870953
Set type: gene sets mined from supplementary tables of open-access papers
Resource: https://rummagene.com/

Genes (164):
PGM5, CRMP1, NUDT11, FXYD6, ASTN1, FAT3, CDH22, ABAT, NAP1L3, MYL3, NLGN4X, WSCD1, CADPS, SEMA6D, NKD1, RAB9B, SEZ6L, LRRC4C, BEX1, IQSEC3, TSPYL4, PCDH10, VAT1L, FAM43B, CASQ1,
CACNG2, SEMA6A, SYT11, BEX2, CCDC136, WSCD2, SLC50A1, NLGN3, UNC5A, PLXNA4, SCN3B, SAMD14, GRID1, RNF149, IGSF21, EDN3, FXYD6P3, SHISA9, SERP2, MOCOS, NMNAT2, PI4K2B, ZCCHC18, CACNG8, GRIK5,
TMEM132B, GRIK4, SORCS3, HTATIP2, PERP, CPT1C, SYNDIG1, CLIP3, F11R, PTH1R, DACT3, CNRIP1, POLG2, EPHB1, LTBR, CACNG3, NRXN2, DSCAML1, TNRC6C, AKAIN1, LRRTM3, GPR17, SH3RF3, DUSP15, GPR157,
CORO2B, NUDT10, TIMP4, SHISAL1, TRO, CTNNA2, ENOX1, DNM3, INSYN1, BMERB1, JPH4, TNXB, SLC4A8, IGDCC3, SNPH, NLGN4Y, PEX13, NOVA2, STUM, VMP1, ATP1B2, TMEM132E, GPR173, NCAM1, TAFA5,
CACNG7, KCNIP1, CALN1, SOBP, AK2, LAMP3, ADAM22, ST6GALNAC3, PNMA8B, DISP3, PLP1, ANK1, PIANP, SCNN1B, JPH3, TNXA, CNTN2, KCNB1, AJAP1, CYP27B1, BRINP2, RHBDL3, VSTM2B, CAPN12, FHL1,
IL20RB, SLC35F1, NABP1, TMPRSS13, FAIM2, ATP2B3, LGI1, DTX1, NACAD, CCDC184, TMEM132C, CLVS2, SDC1, CDC45, FMN2, FAM131B, MPZL3, TMEM35A, KCNN3, EFNA1, DNAJC21, ENTREP2, SORCS1, FAM124A, SORBS1,
TCEAL7, NRIP2, PLPPR5, PHYHIPL, GNAO1, ISG20, CLPTM1L, VSTM2A, CABP1, SFN, NES, ZCCHC12, PRRG4, IMPA2
